Organism: Caenorhabditis elegans
Source: WormEnrichr library Coexpression Predicted GO Biological Process 2018
Set type: genes predicted for the term from their co-expression with genes already linked to it

Genes (200):
unc-73, lad-2, ceh-24, lgc-56, klu-1, tig-2, flp-18, glr-1, tyra-3, npr-18, irk-1, ser-7, unc-41, gpa-7, cpna-4, snt-4, olrn-1, ckr-2, qui-1, unc-47, pdfr-1, abts-3, sng-1, dyn-1, cdka-1,
mec-3, mec-17, kin-1, unc-104, gar-1, egl-8, rab-37, pde-3, egl-2, unc-58, mec-18, inpp-1, npr-3, unc-9, che-12, gcy-32, nca-2, mec-7, ida-1, cdkl-1, twk-43, pde-4, tax-6, unc-43, kin-29,
eat-4, cle-1, frm-3, daf-5, scd-2, gcy-8, unc-77, unc-10, nmr-1, nlp-14, dop-2, lgc-46, lgc-57, rab-3, unc-36, trk-1, egl-47, tbc-16, gpa-3, snet-1, unc-7, mec-9, aex-3, F43C9.2, avr-14,
twk-29, unc-14, tyra-2, mec-1, cpna-5, acr-12, F21D12.3, gpcp-1, bug-1, sulp-1, cha-1, ccb-1, snn-1, glr-5, F10E7.9, glc-4, tag-180, flp-7, cho-1, acr-2, gcy-18, egl-19, mps-1, capa-1, tmc-1,
unc-79, gnrr-4, nlp-1, slo-2, cwp-5, kcnl-2, flp-12, marc-5, sol-1, unc-18, rbf-1, npr-28, slo-1, dop-3, ptl-1, cat-1, gpa-14, flp-9, lron-14, egl-36, ptp-3, flp-1, egl-21, gar-2, daf-7,
daf-37, gpa-2, F54C9.7, snt-1, lgc-4, unc-2, lim-4, gbb-2, sad-1, trp-2, mod-1, dgk-1, pde-1, aat-5, trp-1, twk-17, cab-1, syd-1, unc-86, mec-2, lgc-41, unc-17, unc-25, clip-1, kvs-1,
cmk-1, lgc-55, snt-7, ins-1, madd-4, unc-103, ckk-1, lgc-38, aex-6, tom-1, mgl-3, acr-19, dop-1, npr-16, M03C11.1, ift-139, snt-3, rga-6, unc-4, rimb-1, cal-4, unc-80, lite-1, mec-4, ubc-17,
tbc-18, gar-3, tpa-1, gbb-1, plc-1, jph-1, tbc-8, mapk-15, glc-3, ser-2, unc-8, lgc-39, cka-2, dop-5, unc-13, amt-3, jnk-1, twnk-1, acy-1, ncx-4, hif-1, acy-2, sbt-1, lgc-58, npr-27

Set: sensory perception of bitter taste (GO:0050913)
